Relations of Homo sapiens DHFR in MSigDB transcription factor motif sets, through Pathway Commons

DHFR has its expression controlled by SP1 [PMID 8114719, 8552092, 9020173, 11719808].